# Abnormal Hair Pattern

Organism: Homo sapiens
Source: Harmonizome dataset DisGeNET Gene-Disease Associations
Set type: disease
Association: gene-disease associations curated from genetic association studies
Measurement: genetic association by data aggregation from genome-wide association and other genetic association studies

An abnormality of the distribution of hair growth. (Human Phenotype Ontology, HP_0010720)

Genes (15):
- ANKRD11 (ankyrin repeat domain 11)
- ARX (aristaless related homeobox)
- CD96 (CD96 molecule)
- CUL4B (cullin 4B)
- FRAS1 (Fraser extracellular matrix complex subunit 1)
- FREM1 (FRAS1 related extracellular matrix 1)
- FREM2 (FRAS1 related extracellular matrix 2)
- GRIP1 (glutamate receptor interacting protein 1)
- HPGD (15-hydroxyprostaglandin dehydrogenase)
- RBM10 (RNA binding motif protein 10)
- SLCO2A1 (solute carrier organic anion transporter family member 2A1)
- SMARCA2 (SWI/SNF related BAF chromatin remodeling complex subunit ATPase 2)
- SRCAP (Snf2 related CREBBP activator protein)
- TWIST2 (twist family bHLH transcription factor 2)
- UBR1 (ubiquitin protein ligase E3 component n-recognin 1)

Link: https://www.disgenet.org/browser/0/1/0/C4023721
